Organism: Homo sapiens
Source: Harmonizome
Sets of proteins participating in pathways from WikiPathways updated for 2024

Cellular proteostasis: PFDN1, PFDN2, PFDN4, PFDN5, PFDN6, VBP1
Evolocumab mechanism to reduce LDL cholesterol: LDLR, PCSK9
miR 517 relationship with ARCN1 and USP1: ARCN1, CDKN1A, ID1, ID2, USP1
Cocaine metabolism: BCHE, CES1, CES2, CYP3A4
Metabolism of tetrahydrocannabinol THC: CYP2C9, CYP3A4
Polyol pathway: AKR1B1, ALDOB, KHK, SORD
Diet dependent trimethylamine trimethylamine N oxide metabolism: ALDH7A1, CHDH, FMO3, SLC44A1
Conversion of angiotensinogen to angiotensin II: ACE, CMA1, CTSD, CTSG, REN
FLT3 p Gln640SerfsTer8 signaling: CCR5, CCR6, FLT3, STAT3
FABP4 in ovarian cancer: FABP4
Vitamin A1 and A5 X pathways: RARA, RARB, RARG, RXRA, RXRB, RXRG
Lidocaine metabolism: CYP1A2, CYP3A4
Glycine metabolism: MTHFR, SHMT1, SHMT2
Nicotine metabolism in liver cells: AOX1, CYP2A6, CYP2B6, FMO3, UGT1A4, UGT1A9
miRNA biogenesis: DGCR8, DICER1, DROSHA, RAN, TARBP2, XPO5
Lac Phe pathway: ABCC5, CNDP2
Arylamine metabolism: CYP1A2, NAT2, SULT1A1, SULT1A2, UGT1A4, UGT1A9
Felbamate metabolism: CYP2E1, CYP3A4
Heroin metabolism: BCHE, CES1, CES2
Diclofenac metabolic pathway: CYP2B6, CYP2C18, CYP2C19, CYP2C8
Caffeine and theobromine metabolism: CYP1A2, CYP2A6, NAT2, XDH
Docosahexaenoic acid oxylipin metabolism: EPHX2, PTGS2
13q12 or CRYL1 copy number variation: CRYL1
Aripiprazole metabolic pathway: CYP2D6, CYP3A43, IFNAR2-IL10RB, LOC107987479
ALA oxylipin metabolism: ALOX15, ALOX5, EPHX2
Gut liver indole metabolism: CYP2E1
Disorders in ketolysis: ACAT1, ACAT2, BDH1, HMGCS1, OXCT1
COVID 19 and endothelial cell senescence: ANO6, IL17A, IL17RA, IL17RC, TLR4
Multiple epiphyseal dysplasia and pseudoachondroplasia genes: COL9A1, COL9A2, COL9A3, COMP, MATN1, MATN3
Benzene metabolism: CYP2E1, DHDH, EPHX1, GSTM1, MPO, NQO1

Collection: WikiPathways Pathways 2024
